Organism: Homo sapiens
Source: Harmonizome dataset Tabula Sapiens Gene-Cell Associations
Set type: cell type
Association: gene-cell type associations by differential expression of gene across cell types
Measurement: gene expression by RNA-seq

Genes (100):
- STAB2 (stabilin 2)
- SNTG1 (syntrophin gamma 1)
- PCDH17 (protocadherin 17)
- ACKR5 (atypical chemokine receptor 5)
- SEMA3D (semaphorin 3D)
- PITPNM3 (PITPNM family member 3)
- NR5A1 (nuclear receptor subfamily 5 group A member 1)
- PRR5L (proline rich 5 like)
- TMPRSS9 (transmembrane serine protease 9)
- PCSK6 (proprotein convertase subtilisin/kexin type 6)
- APLNR (apelin receptor)
- SCN11A (sodium voltage-gated channel alpha subunit 11)
- KCNB2 (potassium voltage-gated channel subfamily B member 2)
- AFAP1L2 (actin filament associated protein 1 like 2)
- ANKDD1A (ankyrin repeat and death domain containing 1A)
- SLC9A5 (solute carrier family 9 member A5)
- PTPRN2 (protein tyrosine phosphatase receptor type N2)
- CCM2L (CCM2 like scaffold protein)
- IL34 (interleukin 34)
- ITGA1 (integrin subunit alpha 1)
- EXOC3L1 (exocyst complex component 3 like 1)
- CYP21A2 (cytochrome P450 family 21 subfamily A member 2)
- LRTM1 (leucine rich repeat transmembrane protein 1)
- PEAK1 (pseudopodium enriched atypical kinase 1)
- PSTPIP2 (proline-serine-threonine phosphatase interacting protein 2)
- NOX5 (NADPH oxidase 5)
- GDPD5 (glycerophosphodiester phosphodiesterase domain containing 5)
- KAZN (kazrin, periplakin interacting protein)
- CNBD1 (cyclic nucleotide binding domain containing 1)
- KCNT1 (potassium sodium-activated channel subfamily T member 1)
- OLFML2A (olfactomedin like 2A)
- SPATA13 (spermatogenesis associated 13)
- FHOD1 (formin homology 2 domain containing 1)
- C2CD2 (C2 calcium dependent domain containing 2)
- WSCD1 (WSC domain sialate O sulfotransferase 1)
- INSR (insulin receptor)
- OPCML (opioid binding protein/cell adhesion molecule like)
- SCUBE1 (signal peptide, CUB domain and EGF like domain containing 1)
- KIF19 (kinesin family member 19)
- RAG1 (recombination activating 1)
- ARK2C (arkadia (RNF111) C-terminal like ring finger ubiquitin ligase 2C)
- ABLIM2 (actin binding LIM protein family member 2)
- SEMA7A (semaphorin 7A (JohnMiltonHagen blood group))
- PDE2A (phosphodiesterase 2A)
- PTPRH (protein tyrosine phosphatase receptor type H)
- PLEKHG1 (pleckstrin homology and RhoGEF domain containing G1)
- UNC13A (unc-13 homolog A)
- SMOC1 (SPARC related modular calcium binding 1)
- HECW2 (HECT, C2 and WW domain containing E3 ubiquitin protein ligase 2)
- FAM110B (family with sequence similarity 110 member B)
- PLK2 (polo like kinase 2)
- HYAL2 (hyaluronidase 2)
- LIMCH1 (LIM and calponin homology domains 1)
- ATP8B3 (ATPase phospholipid transporting 8B3)
- CRHBP (corticotropin releasing hormone binding protein)
- CDH4 (cadherin 4)
- OR2L2 (olfactory receptor family 2 subfamily L member 2)
- ATP4B (ATPase H+/K+ transporting subunit beta)
- FGF17 (fibroblast growth factor 17)
- KIF17 (kinesin family member 17)
- DNAH8 (dynein axonemal heavy chain 8)
- SPECC1 (sperm antigen with calponin homology and coiled-coil domains 1)
- RAPGEF5 (Rap guanine nucleotide exchange factor 5)
- RTN1 (reticulon 1)
- FGF12 (fibroblast growth factor 12)
- CIDEB (cell death inducing DFFA like effector b)
- CCDC38 (coiled-coil domain containing 38)
- PCDH12 (protocadherin 12)
- ZNF347 (zinc finger protein 347)
- EMID1 (EMI domain containing 1)
- MEST (mesoderm specific transcript)
- MAG (myelin associated glycoprotein)
- P2RY6 (pyrimidinergic receptor P2Y6)
- HOMER3 (homer scaffold protein 3)
- ARHGAP28 (Rho GTPase activating protein 28)
- TRAPPC3L (trafficking protein particle complex subunit 3L)
- ICAM2 (intercellular adhesion molecule 2)
- KALRN (kalirin RhoGEF kinase)
- ASB9 (ankyrin repeat and SOCS box containing 9)
- SYNE1 (spectrin repeat containing nuclear envelope protein 1)
- TUBB4A (tubulin beta 4A class IVa)
- POLE (DNA polymerase epsilon, catalytic subunit)
- PLEKHO2 (pleckstrin homology domain containing O2)
- UBASH3B (ubiquitin associated and SH3 domain containing B)
- RAB11FIP5 (RAB11 family interacting protein 5)
- ACRBP (acrosin binding protein)
- ART3 (ADP-ribosyltransferase 3 (inactive))
- ZNF160 (zinc finger protein 160)
- CYB5R5 (cytochrome b5 reductase 5 (putative))
- PRKAR2B (protein kinase cAMP-dependent type II regulatory subunit beta)
- NPTX1 (neuronal pentraxin 1)
- EFR3B (EFR3 homolog B)
- AIF1L (allograft inflammatory factor 1 like)
- CD274 (CD274 molecule)
- FAM124A (family with sequence similarity 124 member A)
- CDH11 (cadherin 11)
- ELMO1 (engulfment and cell motility 1)
- MYO7A (myosin VIIA)
- PTPRB (protein tyrosine phosphatase receptor type B)
- SCARF1 (scavenger receptor class F member 1)

Set: Spleen-endothelial cell
endothelial cell from spleen associated with CL_0000115 (Tabula Sapiens)
